Relations of Homo sapiens NDUFA9 in curated interaction databases, through Pathway Commons

NDUFA9 interacts with ABCC2 (BioGRID) [PMID 22939629]; ACAD9 (BioGRID) [PMID 32877691]; ACAP2 (IntAct/BioGRID) [PMID 27173435]; ADGRE5 (BioGRID) [PMID 33961781]; AFG3L2 (BioGRID) [PMID 26344197]; AGR2 (BioGRID) [PMID 30575818]; AIFM1 (IntAct/BioGRID) [PMID 29568061]; ANKRD34C (BioGRID) [PMID 31536960]; ANLN (BioGRID) [PMID 31586073]; APLNR (BioGRID) [PMID 33961781]; APOO (BioGRID) [PMID 32877691]; ARL6IP5 (IntAct/BioGRID) [PMID 30021884]; ARMC2 (IntAct/BioGRID) [PMID 30021884]; ASPH (BioGRID) [PMID 31536960]; ATAD3A (IntAct) [PMID 22453275]; ATP1B3 (BioGRID) [PMID 26344197]; ATP2A2 (BioGRID) [PMID 31536960]; ATP5F1B (BioGRID) [PMID 31536960]; ATP5F1C (BioGRID) [PMID 31536960, 33961781]; ATP5PB (BioGRID) [PMID 26344197]; ATP6V1A (BioGRID) [PMID 31536960]; ATP6V1C1 (BioGRID) [PMID 26344197]; AUH (BioGRID) [PMID 32877691]; AURKAIP1 (IntAct/BioGRID) [PMID 29568061]; AURKB (BioGRID) [PMID 31586073].
NDUFA9 interacts with BCKDHB (BioGRID) [PMID 31536960]; BLOC1S1 (IntAct) [PMID 22309213]; BSG (BioGRID) [PMID 34709727]; BTF3 (BioGRID) [PMID 33644029]; C15orf48 (BioGRID) [PMID 27499296]; C1QBP (BioGRID) [PMID 32877691]; C8orf82 (BioGRID) [PMID 32877691]; C9orf78 (BioGRID) [PMID 35241646]; CALR (BioGRID) [PMID 31536960]; CANX (BioGRID) [PMID 31536960]; CAVIN1 (BioGRID) [PMID 31536960]; CCDC90B (BioGRID) [PMID 32877691]; CFTR (IntAct/BioGRID) [PMID 26618866]; CHCHD1 (BioGRID) [PMID 32877691]; CIAO1 (IntAct) [PMID 17353931]; CLEC4E (BioGRID) [PMID 34709727]; CLPP (BioGRID) [PMID 32628020]; CLTC (IntAct/BioGRID) [PMID 26496610]; COA3 (BioGRID) [PMID 23362268, 31536960]; COMT (BioGRID) [PMID 31536960]; CORO1C (BioGRID) [PMID 31536960]; COX14 (IntAct/BioGRID) [PMID 29568061]; COX15 (BioGRID) [PMID 22939629, 32877691]; COX4I1 (IntAct/BioGRID) [PMID 23260140, 29568061, 31536960, 34079125]; COX6A2 (IntAct) [PMID 23260140].
NDUFA9 interacts with COX6B1 (BioGRID) [PMID 27499296]; COX6C (BioGRID) [PMID 31536960]; COX7A2 (BioGRID) [PMID 31536960]; COX7A2L (BioGRID) [PMID 31536960]; COX7C (BioGRID) [PMID 31536960]; CRYZ (BioGRID) [PMID 32877691]; CS (BioGRID) [PMID 32877691]; CUL3 (BioGRID) [PMID 35563538]; CYBC1 (BioGRID) [PMID 33961781]; CYC1 (BioGRID) [PMID 31536960]; CYSRT1 (IntAct/BioGRID) [PMID 32296183]; DDX28 (BioGRID) [PMID 32877691]; DLD (BioGRID) [PMID 22939629]; DNAJA3 (IntAct/BioGRID) [PMID 24492964, 33957083]; DNAJB8 (BioGRID) [PMID 33957083]; DNAJC15 (BioGRID) [PMID 33957083]; DNAJC19 (BioGRID) [PMID 33957083]; DNAJC25 (BioGRID) [PMID 33957083]; DNAJC28 (BioGRID) [PMID 33957083]; DNAJC30 (BioGRID) [PMID 33961781]; DVL2 (BioGRID) [PMID 36398662]; EFTUD2 (BioGRID) [PMID 28515276]; EGFR (BioGRID) [PMID 24797263]; EGLN3 (BioGRID) [PMID 26972000]; ELAVL1 (BioGRID) [PMID 22939629].
NDUFA9 interacts with EMC1 (BioGRID) [PMID 27342126]; EMC8 (IntAct/BioGRID) [PMID 24344204]; EMP3 (BioGRID) [PMID 33961781]; ESR1 (IntAct/BioGRID) [PMID 31527615]; EXD2 (BioGRID) [PMID 32877691]; EYA2 (BioGRID) [PMID 27432908]; FASTKD2 (BioGRID) [PMID 32877691]; FASTKD3 (BioGRID) [PMID 32877691]; FASTKD5 (BioGRID) [PMID 32877691]; FBXO6 (BioGRID) [PMID 22268729]; FHIP2B (IntAct) [PMID 34882091]; FN1 (IntAct/BioGRID) [PMID 19738201]; GATD3 (BioGRID) [PMID 32877691]; GFM1 (BioGRID) [PMID 32877691]; GFM2 (BioGRID) [PMID 32877691]; GMDS (BioGRID) [PMID 26344197]; GOLT1B (IntAct/BioGRID) [PMID 26496610]; GPR182 (BioGRID) [PMID 33961781]; GPR55 (BioGRID) [PMID 33961781]; GRSF1 (BioGRID) [PMID 29395067, 32877691]; GSK3B (BioGRID) [PMID 30711629]; GTSE1 (IntAct/BioGRID) [PMID 26496610]; HADHA (BioGRID) [PMID 31536960]; HADHB (BioGRID) [PMID 31536960]; HDAC6 (BioGRID) [PMID 35676659].
NDUFA9 interacts with HIF1AN (BioGRID) [PMID 31299612]; HINT2 (BioGRID) [PMID 32877691]; HK1 (BioGRID) [PMID 31536960]; HLA-B (BioGRID) [PMID 22939629]; HLA-DQB1 (BioGRID) [PMID 33961781]; HLA-DRB1 (BioGRID) [PMID 33961781]; HSCB (BioGRID) [PMID 33957083]; HSP90B1 (BioGRID) [PMID 31536960]; HSPA9 (BioGRID) [PMID 33957083]; HSPD1 (IntAct/BioGRID) [PMID 29568061, 33961781]; HTT (IntAct) [PMID 17500595, 32814053]; IFITM3 (IntAct/BioGRID) [PMID 30833792]; IMMP2L (IntAct/BioGRID) [PMID 31617661]; IMMT (BioGRID) [PMID 22939629, 26344197]; INS (BioGRID) [PMID 32457219]; IQGAP1 (BioGRID) [PMID 26344197]; IRAK1 (IntAct/BioGRID) [PMID 32707033]; IREB2 (IntAct/BioGRID) [PMID 30021884]; ITGAD (BioGRID) [PMID 33961781]; JUN (IntAct) [PMID 25609649]; KIF14 (BioGRID) [PMID 31586073]; KIF20A (BioGRID) [PMID 31586073]; KIF23 (BioGRID) [PMID 31586073]; KRTAP6-2 (IntAct/BioGRID) [PMID 32296183]; LAMP1 (BioGRID) [PMID 34079125].
NDUFA9 interacts with LAMTOR2 (BioGRID) [PMID 31536960]; LMBR1L (BioGRID) [PMID 31073040]; LONP1 (BioGRID) [PMID 31536960, 32877691]; LRPPRC (BioGRID) [PMID 31536960, 32877691]; LRRK2 (IntAct) [PMID 31046837]; MAD2L2 (BioGRID) [PMID 30154076]; MAGED1 (IntAct) [PMID 17353931]; MAPK4 (IntAct/BioGRID) [PMID 32707033]; MAPT (IntAct) [PMID 35063084]; MCU (IntAct/BioGRID) [PMID 24344204, 32877691]; MCUB (BioGRID) [PMID 32877691]; MCUR1 (BioGRID) [PMID 32877691]; MDH2 (BioGRID) [PMID 32877691]; MECOM (BioGRID) [PMID 30462309]; METTL15 (BioGRID) [PMID 32877691]; METTL17 (BioGRID) [PMID 32877691]; MGST3 (IntAct/BioGRID) [PMID 29568061, 31536960]; MICOS10 (BioGRID) [PMID 31536960]; MME (IntAct/BioGRID) [PMID 17342744]; MRM1 (BioGRID) [PMID 29568061]; MRPL11 (BioGRID) [PMID 32877691]; MRPL58 (IntAct/BioGRID) [PMID 20186120, 32877691]; MRPS12 (BioGRID) [PMID 32877691]; MRPS26 (BioGRID) [PMID 32877691]; MRPS6 (BioGRID) [PMID 33961781].
NDUFA9 interacts with MRRF (BioGRID) [PMID 32877691]; MT-CO1 (IntAct) [PMID 23260140]; MT-CO2 (BioGRID) [PMID 31536960]; MT-CYB (IntAct/BioGRID) [PMID 24344204]; MT-ND1 (IntAct) [PMID 19688755]; MT-ND4 (IntAct/BioGRID) [PMID 19688755, 33961781]; MT-ND5 (IntAct/BioGRID) [PMID 24344204, 33961781]; MTCH2 (BioGRID) [PMID 31536960]; MTERF3 (BioGRID) [PMID 32877691]; MTG1 (BioGRID) [PMID 32877691]; MTG2 (BioGRID) [PMID 32877691]; MTIF2 (BioGRID) [PMID 32877691]; MTIF3 (BioGRID) [PMID 32877691]; MTM1 (BioGRID) [PMID 27432908]; MTNAP1 (BioGRID) [PMID 32877691]; MTRES1 (BioGRID) [PMID 32877691]; MTRF1 (BioGRID) [PMID 32877691]; MTRF1L (BioGRID) [PMID 32877691]; MTRFR (BioGRID) [PMID 32877691]; MYC (BioGRID) [PMID 29467282, 36424410]; MYL12A (BioGRID) [PMID 31536960]; NCSTN (IntAct) [PMID 20515039]; NDUFA1 (BioGRID) [PMID 33961781]; NDUFA10 (IntAct/BioGRID) [PMID 19688755, 24344204, 33961781]; NDUFA11 (IntAct/BioGRID) [PMID 19688755, 24344204].
NDUFA9 interacts with NDUFA12 (IntAct/BioGRID) [PMID 19688755, 22939629, 24344204, 33961781]; NDUFA13 (IntAct/BioGRID) [PMID 19688755, 24344204, 33961781]; NDUFA2 (IntAct/BioGRID) [PMID 19688755, 24344204, 33961781]; NDUFA3 (BioGRID) [PMID 33961781]; NDUFA4 (IntAct/BioGRID) [PMID 19688755, 27499296, 31536960]; NDUFA5 (IntAct/BioGRID) [PMID 19688755, 24344204, 33961781]; NDUFA6 (IntAct/BioGRID) [PMID 12611891, 19688755, 24344204, 26344197, 33961781]; NDUFA7 (IntAct/BioGRID) [PMID 19688755, 24344204, 33961781]; NDUFA8 (IntAct/BioGRID) [PMID 19688755, 26186194, 28514442, 33961781]; NDUFAB1 (IntAct/BioGRID) [PMID 24344204]; NDUFAF1 (IntAct) [PMID 17557076]; NDUFB1 (IntAct/BioGRID) [PMID 24344204, 33961781]; NDUFB10 (IntAct/BioGRID) [PMID 19688755, 24344204, 26344197, 33961781]; NDUFB11 (IntAct/BioGRID) [PMID 19688755, 24344204, 28514442, 33961781]; NDUFB3 (IntAct/BioGRID) [PMID 19688755, 24344204, 33961781]; NDUFB4 (IntAct/BioGRID) [PMID 24344204, 33961781]; NDUFB5 (IntAct/BioGRID) [PMID 19688755, 24344204, 33961781]; NDUFB6 (BioGRID) [PMID 33961781]; NDUFB7 (IntAct/BioGRID) [PMID 19688755, 24344204, 33961781]; NDUFB8 (IntAct/BioGRID) [PMID 19688755, 22939629, 24344204, 31536960, 33961781]; NDUFB9 (IntAct/BioGRID) [PMID 19688755, 26344197, 33961781]; NDUFC2 (IntAct/BioGRID) [PMID 19688755, 33961781]; NDUFS1 (IntAct/BioGRID) [PMID 19688755, 22939629, 24344204, 26344197, 27173435, 31536960 and 1 more]; NDUFS2 (IntAct/BioGRID/HPRD) [PMID 15250827, 19688755, 24344204, 31536960, 33961781]; NDUFS3 (IntAct/BioGRID) [PMID 18485875, 19688755, 24344204, 26186194, 27499296, 28514442 and 2 more].
NDUFA9 interacts with NDUFS4 (IntAct/BioGRID) [PMID 19688755, 24344204, 33961781]; NDUFS5 (IntAct/BioGRID) [PMID 19688755, 24344204, 31536960, 33961781]; NDUFS6 (IntAct/BioGRID) [PMID 19688755, 24344204, 28514442, 33961781]; NDUFS7 (IntAct/BioGRID) [PMID 19688755, 24344204, 31536960, 33961781]; NDUFS8 (IntAct/BioGRID) [PMID 19688755, 24344204, 31536960]; NDUFV1 (IntAct/BioGRID) [PMID 19688755, 22939629, 24344204, 31536960, 33961781]; NDUFV2 (IntAct/BioGRID/HPRD) [PMID 15250827, 19688755, 24344204, 33961781]; NDUFV3 (IntAct/BioGRID) [PMID 19688755, 24344204, 33961781]; NEDD8-MDP1 (BioGRID) [PMID 33961781]; NEK8 (IntAct/BioGRID) [PMID 32707033]; NGRN (BioGRID) [PMID 32877691]; NIPSNAP1 (BioGRID) [PMID 31536960]; NMRAL1 (BioGRID) [PMID 31796584]; NNT (BioGRID) [PMID 22939629, 31536960]; NOA1 (IntAct) [PMID 19103604]; NPC1 (BioGRID) [PMID 33144569]; NR2C2 (BioGRID) [PMID 30463901]; NR3C1 (BioGRID) [PMID 31182584]; NRP1 (BioGRID) [PMID 34709727]; NTRK1 (BioGRID) [PMID 25921289]; NUAK1 (IntAct/BioGRID) [PMID 32707033]; OCIAD1 (BioGRID) [PMID 27499296]; OPA1 (BioGRID) [PMID 22939629]; OTC (BioGRID) [PMID 32877691]; P4HA1 (BioGRID) [PMID 31536960].
NDUFA9 interacts with PCM1 (BioGRID) [PMID 34133714]; PDHA1 (BioGRID) [PMID 31536960]; PDHB (BioGRID) [PMID 31536960]; PDK1 (IntAct/BioGRID) [PMID 29568061]; PDP1 (BioGRID) [PMID 33961781]; PHB1 (BioGRID) [PMID 31536960]; PHB2 (BioGRID) [PMID 31536960]; PIGS (IntAct/BioGRID) [PMID 27173435]; PIH1D1 (BioGRID) [PMID 28515276]; PJA2 (BioGRID) [PMID 35918402]; PLEKHA4 (BioGRID) [PMID 31091453]; PMPCA (BioGRID) [PMID 32877691]; PMPCB (BioGRID) [PMID 32877691]; PON2 (BioGRID) [PMID 31536960]; POR (BioGRID) [PMID 31536960]; PRC1 (BioGRID) [PMID 31586073]; PRDM16 (BioGRID) [PMID 30462309]; PRKN (BioGRID) [PMID 35256949]; PRPF8 (BioGRID) [PMID 28515276]; PSKH2 (IntAct/BioGRID) [PMID 32707033]; PTPN21 (BioGRID) [PMID 27432908]; PTPN22 (BioGRID) [PMID 27432908]; RAB5IF (BioGRID) [PMID 31536960]; RAF1 (IntAct/BioGRID) [PMID 32707033]; RC3H2 (BioGRID) [PMID 30209976].
NDUFA9 interacts with RECQL4 (BioGRID) [PMID 29229926]; RET (BioGRID) [PMID 34133714]; RHOA (BioGRID) [PMID 31871319]; RHOG (BioGRID) [PMID 31871319]; RIPK4 (IntAct/BioGRID) [PMID 26972000]; RMND1 (BioGRID) [PMID 32877691]; RNF2 (BioGRID) [PMID 24457600]; RNF4 (BioGRID) [PMID 29180619]; RPUSD3 (BioGRID) [PMID 32877691]; RPUSD4 (BioGRID) [PMID 32877691]; RYBP (IntAct) [PMID 34316702]; SCCPDH (BioGRID) [PMID 31536960]; SDHB (BioGRID) [PMID 22939629]; SFXN1 (IntAct/BioGRID) [PMID 29568061]; SIRT3 (IntAct/DIP) [PMID 18794531]; SLIRP (BioGRID) [PMID 32877691]; SLX4 (BioGRID) [PMID 37071664]; SOAT1 (IntAct/BioGRID) [PMID 27173435]; SSBP1 (BioGRID) [PMID 32877691]; SSR1 (BioGRID) [PMID 26344197]; SURF1 (BioGRID) [PMID 32877691]; TACO1 (BioGRID) [PMID 32877691]; TBRG4 (BioGRID) [PMID 32877691]; TCTN3 (IntAct/BioGRID) [PMID 26638075]; TEFM (BioGRID) [PMID 32877691].
NDUFA9 interacts with TFAM (BioGRID) [PMID 31536960, 32877691]; TIMMDC1 (IntAct/BioGRID) [PMID 24344204]; TIPARP (BioGRID) [PMID 35439318]; TMEM70 (BioGRID) [PMID 32877691]; TMPRSS2 (BioGRID) [PMID 34709727]; TMPRSS4 (BioGRID) [PMID 34709727]; TOMM22 (BioGRID) [PMID 31536960]; TOMM40 (BioGRID) [PMID 31536960]; TOMM5 (BioGRID) [PMID 31536960]; TPP1 (BioGRID) [PMID 31536960]; TPT1 (BioGRID) [PMID 28846114]; TRIM14 (BioGRID) [PMID 29053956]; TRIM67 (BioGRID) [PMID 36215168]; TRMT61B (IntAct/BioGRID) [PMID 29568061]; TRUB2 (BioGRID) [PMID 32877691]; TSC22D1 (IntAct/BioGRID) [PMID 17353931]; TSFM (BioGRID) [PMID 32877691]; TUFM (BioGRID) [PMID 32877691]; UGT2B7 (IntAct) [PMID 24366439]; UQCR10 (IntAct/BioGRID) [PMID 24344204]; UQCRC1 (BioGRID) [PMID 31536960]; UQCRC2 (BioGRID) [PMID 26344197, 31536960]; UQCRFS1 (IntAct/BioGRID) [PMID 24344204, 26344197]; UQCRQ (BioGRID) [PMID 31536960]; VAPA (IntAct/BioGRID) [PMID 26496610].
NDUFA9 interacts with VCP (BioGRID) [PMID 31536960]; VDAC1 (BioGRID) [PMID 26344197]; VDAC2 (BioGRID) [PMID 26344197, 31536960]; VDAC3 (BioGRID) [PMID 26344197, 31536960]; VIRMA (BioGRID) [PMID 29507755]; VWA8 (BioGRID) [PMID 32877691]; YBX1 (BioGRID) [PMID 26344197]; YBX3 (BioGRID) [PMID 26344197]; ZNF598 (BioGRID) [PMID 28685749]; ZNRD2 (BioGRID) [PMID 33961781]; ZRANB1 (BioGRID) [PMID 35944360].
NDUFA9 is affected by FAD (IntAct) [PMID 14681455, 16756485, 16828051, 24344204, 30030361]; FMN(3-) (IntAct) [PMID 14681455, 16756485, 16828051, 24344204, 30030361]; Fe2S2 iron-sulfur cluster (IntAct) [PMID 14681455, 16756485, 16828051, 24344204, 30030361]; Fe4S4 iron-sulfur cluster (IntAct) [PMID 14681455, 16756485, 16828051, 24344204, 30030361]; iron-sulfur cluster (IntAct) [PMID 14681455, 16756485, 16828051, 24344204, 30030361].
NDUFA9 is in a complex with MT-ND1 (IntAct/CORUM) [PMID 12611891, 12941961, 14681455, 15317750, 16756485, 16828051 and 3 more]; MT-ND2 (IntAct/CORUM) [PMID 12611891, 14681455, 15317750, 16756485, 16828051, 24344204 and 1 more]; MT-ND3 (IntAct/CORUM) [PMID 12611891, 14681455, 15317750, 16756485, 16828051, 24344204 and 1 more]; MT-ND4 (IntAct) [PMID 14681455, 16756485, 16828051, 24344204, 30030361]; MT-ND4L (IntAct/CORUM) [PMID 12611891, 14681455, 15317750, 16756485, 16828051, 24344204 and 1 more]; MT-ND5 (IntAct/CORUM) [PMID 12611891, 14681455, 16756485, 16828051, 24344204, 30030361]; MT-ND6 (IntAct/CORUM) [PMID 12611891, 14681455, 15317750, 16756485, 16828051, 24344204 and 1 more]; NDUFA1 (IntAct/CORUM) [PMID 12611891, 14681455, 15317750, 16756485, 16828051, 24344204 and 1 more]; NDUFA10 (IntAct/CORUM) [PMID 12611891, 14681455, 15317750, 16756485, 16828051, 17438127 and 2 more]; NDUFA11 (IntAct/CORUM) [PMID 12611891, 14681455, 16756485, 16828051, 24344204, 30030361]; NDUFA12 (IntAct/CORUM) [PMID 12611891, 14681455, 16756485, 16828051, 24344204, 30030361]; NDUFA13 (IntAct/CORUM) [PMID 12611891, 14681455, 16756485, 16828051, 24344204, 30030361]; NDUFA2 (IntAct/CORUM) [PMID 12611891, 12941961, 14681455, 16756485, 16828051, 24344204 and 1 more]; NDUFA3 (IntAct/CORUM) [PMID 12611891, 14681455, 15317750, 16756485, 16828051, 24344204 and 1 more]; NDUFA4 (CORUM) [PMID 12611891]; NDUFA5 (IntAct/CORUM) [PMID 12611891, 14681455, 16756485, 16828051, 24344204, 30030361]; NDUFA6 (IntAct/CORUM) [PMID 12611891, 12941961, 14681455, 15317750, 16756485, 16828051 and 3 more]; NDUFA7 (IntAct/CORUM) [PMID 12611891, 14681455, 16756485, 16828051, 24344204, 30030361]; NDUFA8 (IntAct/CORUM) [PMID 12611891, 14681455, 15317750, 16756485, 16828051, 24344204 and 1 more]; NDUFAB1 (IntAct/CORUM) [PMID 12611891, 14681455, 16756485, 16828051, 24344204, 30030361]; NDUFAF1 (CORUM) [PMID 17557076]; NDUFB1 (IntAct/CORUM) [PMID 12611891, 14681455, 16756485, 16828051, 24344204, 30030361]; NDUFB10 (IntAct/CORUM) [PMID 12611891, 14681455, 16756485, 16828051, 24344204, 30030361]; NDUFB11 (IntAct/CORUM) [PMID 12611891, 14681455, 16756485, 16828051, 24344204, 30030361]; NDUFB2 (IntAct/CORUM) [PMID 12611891, 14681455, 16756485, 16828051, 24344204, 30030361].
NDUFA9 is in a complex with NDUFB3 (IntAct/CORUM) [PMID 12611891, 14681455, 16756485, 16828051, 24344204, 30030361]; NDUFB4 (IntAct/CORUM) [PMID 12611891, 14681455, 16756485, 16828051, 24344204, 30030361]; NDUFB5 (IntAct/CORUM) [PMID 12611891, 14681455, 16756485, 16828051, 24344204, 30030361]; NDUFB6 (IntAct/CORUM) [PMID 12611891, 12941961, 14681455, 16756485, 16828051, 17557076 and 2 more]; NDUFB7 (IntAct/CORUM) [PMID 12611891, 14681455, 16756485, 16828051, 24344204, 30030361]; NDUFB8 (IntAct/CORUM) [PMID 12611891, 14681455, 16756485, 16828051, 17438127, 24344204 and 1 more]; NDUFB9 (IntAct/CORUM) [PMID 12611891, 14681455, 16756485, 16828051, 24344204, 30030361]; NDUFC1 (IntAct/CORUM) [PMID 12611891, 14681455, 15317750, 16756485, 16828051, 24344204 and 1 more]; NDUFC2 (IntAct/CORUM) [PMID 12611891, 14681455, 16756485, 16828051, 24344204, 30030361]; NDUFS1 (IntAct/CORUM) [PMID 12611891, 14681455, 16756485, 16828051, 17438127, 24344204 and 1 more]; NDUFS2 (IntAct/CORUM) [PMID 12611891, 12941961, 14681455, 16756485, 16828051, 17438127 and 2 more]; NDUFS3 (IntAct/CORUM) [PMID 12611891, 12941961, 14681455, 16756485, 16828051, 17557076 and 2 more]; NDUFS4 (IntAct/CORUM) [PMID 12611891, 12941961, 14681455, 16756485, 16828051, 17438127 and 2 more]; NDUFS5 (IntAct/CORUM) [PMID 12611891, 12941961, 14681455, 15317750, 16756485, 16828051 and 2 more]; NDUFS6 (IntAct/CORUM) [PMID 12611891, 14681455, 16756485, 16828051, 17438127, 24344204 and 1 more]; NDUFS7 (IntAct/CORUM) [PMID 12611891, 12941961, 14681455, 16756485, 16828051, 17438127 and 3 more]; NDUFS8 (IntAct/CORUM) [PMID 12611891, 14681455, 16756485, 16828051, 24344204, 30030361]; NDUFV1 (IntAct/CORUM) [PMID 12611891, 14681455, 16756485, 16828051, 17438127, 24344204 and 1 more]; NDUFV2 (IntAct/CORUM) [PMID 12611891, 12941961, 14681455, 16756485, 16828051, 17438127 and 2 more]; NDUFV3 (IntAct/CORUM) [PMID 12611891, 14681455, 16756485, 16828051, 17438127, 24344204 and 1 more].